Organism: Mus musculus
Source: Gene Ontology annotations
Aspect: biological process
Further genes annotated only to more specific terms: 308
Evidence codes: IBA biological aspect of ancestor; IDA direct assay; IEA electronic annotation; IMP mutant phenotype; ISO sequence orthology; ISS sequence or structural similarity; TAS traceable author statement

Genes annotated directly (25):
- Adcyap1 (adenylate cyclase activating polypeptide 1): acts upstream of or within, IDA PMID:12417650
- Brinp1 (bone morphogenic protein/retinoic acid inducible neural specific 1): involved in, IEA
- Brinp2 (bone morphogenic protein/retinoic acid inducible neural-specific 2): involved in, ISO; IEA
- Brinp3 (bone morphogenetic protein/retinoic acid inducible neural specific 3): involved in, ISO; IEA
- Casp3 (caspase 3): acts upstream of or within, IMP PMID:12970760
- Cdk5 (cyclin dependent kinase 5): acts upstream of or within, IMP PMID:16237170
- Cdkn1a (cyclin dependent kinase inhibitor 1A): involved in, IEA
- Cdkn2a (cyclin dependent kinase inhibitor 2A): acts upstream of or within, IDA (negatively regulates cell cycle) PMID:15485902
- Cebpa (CCAAT/enhancer binding protein alpha): involved in, IDA PMID:15107404
- Epm2a (epilepsy, progressive myoclonic epilepsy, type 2 gene alpha): acts upstream of or within, IMP PMID:18824542
- Gata3 (GATA binding protein 3): acts upstream of or within, IMP PMID:19623612 | involved in, ISS; IEA; ISO
- Gmnn (geminin): involved in, IDA PMID:12192004; IBA; IEA; ISO
- Mapk12 (mitogen-activated protein kinase 12): involved in, ISO; IEA
- Mir214 (microRNA 214): acts upstream of or within, IMP PMID:20534588
- Mov10l1 (Mov10 like RISC complex RNA helicase 1): involved in, IDA PMID:11854500
- Nr4a1 (nuclear receptor subfamily 4, group A, member 1): involved in, IDA PMID:18945812
- Nupr1 (nuclear protein transcription regulator 1): acts upstream of or within, IMP PMID:19723804; ISS; ISO | involved in, IBA
- Nupr2 (nuclear protein transcriptional regulator 2): involved in, IBA
- Ppp1r13b (protein phosphatase 1, regulatory subunit 13B): involved in, IEA
- Rb1 (RB transcriptional corepressor 1): acts upstream of or within, IMP PMID:12853964 | involved in, ISO; IEA
- Rhob (ras homolog family member B): involved in, IMP PMID:11564874
- Rnf167 (ring finger protein 167): involved in, IBA; IEA; ISO
- Runx3 (runt related transcription factor 3): involved in, IMP PMID:11955451
- Sin3b (transcriptional regulator, SIN3B (yeast)): involved in, TAS PMID:10620510
- Znrf4 (zinc and ring finger 4): involved in, IBA

Genes annotated directly: involved in, IEA; ISO (12):
- Alox8 (arachidonate 8-lipoxygenase)
- Bmp2 (bone morphogenetic protein 2)
- Bmp7 (bone morphogenetic protein 7)
- Cdk6 (cyclin dependent kinase 6)
- Cdt1 (chromatin licensing and DNA replication factor 1)
- Dsp (desmoplakin)
- Men1 (multiple endocrine neoplasia 1)
- Rrp8 (ribosomal RNA processing 8)
- Sirt1 (sirtuin 1)
- Suv39h1 (suppressor of variegation 3-9 1)
- Taf6 (TATA-box binding protein associated factor 6)
- Trp53i13 (transformation related protein 53 inducible protein 13)

Genes annotated directly: involved in, ISO (8):
- Ets1 (Ets proto-oncogene 1, transcription factor)
- Nudt6 (nudix hydrolase 6)
- Ptprk (protein tyrosine phosphatase receptor type K)
- Dyrk1a (dual-specificity tyrosine phosphorylation regulated kinase 1a)
- Ptgs2 (prostaglandin-endoperoxide synthase 2)
- Pten (phosphatase and tensin homolog)
- Mfn2 (mitofusin 2)
- Plaat3 (phospholipase A and acyltransferase 3)

Genes annotated directly: involved in, ISS; IEA; ISO (6):
Rps6ka2, Tgfb1, Hpgd, Tsc22d2, Tent5b, Bmp4

GO term: negative regulation of cell cycle
Any process that stops, prevents or reduces the rate or extent of progression through the cell cycle.
Identifier: GO:0045786
Synonyms: down regulation of progression through cell cycle; down-regulation of progression through cell cycle; downregulation of progression through cell cycle; negative regulation of cell cycle progression; negative regulation of progression through cell cycle
Parent terms: is a negative regulation of cellular process; is a regulation of cell cycle
Regulates: negatively regulates cell cycle
Child terms with annotated genes: negative regulation of cell cycle process (284); negative regulation of cyclin-dependent protein serine/threonine kinase activity (17); negative regulation of mitotic cell cycle (220); negative regulation of meiotic cell cycle (26)
